# Atg12 conjugating enzyme activity

Organism: Xenopus tropicalis
Source: Gene Ontology annotations
Aspect: molecular function
Evidence codes: IBA biological aspect of ancestor

Isoenergetic transfer of Atg12 from one protein to another via the reaction X-Atg12 + Y = Y-Atg12 + X, where both the X-Atg12 and Y-Atg12 linkages are thioester bonds between the C-terminal amino acid of Atg12 and a sulfhydryl side group of a cysteine residue.

Genes annotated directly (1):
- atg10 (autophagy related 10): enables, IBA

Identifier: GO:0061651
Parent terms: is a Atg12 transferase activity; is a ubiquitin-like protein conjugating enzyme activity
